esophageal squamous cell carcinoma
Homo sapiens, Harmonizome dataset GAD Gene-Disease Associations

A squamous cell carcinoma arising from the esophagus. It is associated with a long history of tobacco and alcohol abuse and is exceedingly rare before the age of 30. The median age is around 65 in both males and females. It is located mostly in the middle and lower third of the esophagus. Grossly, polypoid, ulcerated, plaque-like and occult lesions have been described. The microscopic features are the same as in other squamous cell carcinomas. Any degree of differentiation may occur, and variation within a single tumor is common. The prognosis is poor. (Experimental Factor Ontology, EFO_0005922)

Set type: disease
Association: gene-disease associations curated from genetic association studies
Measurement: genetic association by data aggregation from genome-wide association and other genetic association studies

Genes (2):
CDKN2A, NQO1
